Organism: Mus musculus
Source: Gene Ontology annotations
Aspect: cellular component
Evidence codes: IBA biological aspect of ancestor; IEA electronic annotation; ISO sequence orthology; ISS sequence or structural similarity

Genes annotated directly (4):
- Nxf1: colocalizes with, ISS; IEA; ISO
- Sarnp (SAP domain containing ribonucleoprotein): part of, ISS; IEA; ISO
- Thoc6 (THO complex 6): part of, IBA; IEA; ISO
- Zc3h11a (zinc finger CCCH type containing 11A): colocalizes with, ISS; ISO

Genes annotated directly: part of, ISO (6):
- Alyref
- Alyref2
- Alyreffm1
- Alyreffm3
- Thoc2l (THO complex subunit 2-like)
- Thoc5 (THO complex 5)

Genes annotated directly: part of, IEA; ISO (6):
Thoc7, Thoc2, Thoc1, Ddx39b, Chtop, Thoc3

GO term: transcription export complex
The transcription export (TREX) complex couples transcription elongation by RNA polymerase II to mRNA export. The complex associates with the polymerase and travels with it along the length of the transcribed gene. TREX is composed of the THO transcription elongation complex as well as other proteins that couple THO to mRNA export proteins. The TREX complex is known to be found in a wide range of eukaryotes, including S. cerevisiae and metazoans.
Identifier: GO:0000346
Synonyms: TREX complex
Parent terms: is a nuclear protein-containing complex
Child terms with annotated genes: THO complex part of transcription export complex (7)
